positive regulation of response to stimulus
Homo sapiens, Harmonizome dataset GO Biological Process Annotations 2015

Any process that activates, maintains or increases the rate of a response to a stimulus. Response to stimulus is a change in state or activity of a cell or an organism (in terms of movement, secretion, enzyme production, gene expression, etc.) as a result of a stimulus. (Gene Ontology, GO_0048584)

Link: http://amigo.geneontology.org/amigo/term/GO:0048584
Set type: biological process

Genes (1681):
AAK1, ABCA7, ABI1, ABL1, ABL2, ABRA, ABRAXAS1, ACKR3, ACOD1, ACP3, ACTB, ACTG1, ACTR2, ACTR3, ACVR1, ACVR1B, ACVR2A, ACVR2B, ACVRL1, ADA, ADAM10, ADAM17, ADAM8, ADAM9, ADAMTS20,
ADAMTS3, ADCYAP1, ADGRG1, ADIPOQ, ADIPOR1, ADORA1, ADORA2B, ADORA3, ADRA1A, ADRA1B, ADRA2A, ADRA2B, ADRA2C, ADRB1, ADRB2, ADRB3, AFAP1L2, AGER, AGPAT1, AGPAT2, AGRP, AGT, AGTR1, AGTR2, AIF1,
AIM2, AJUBA, AKAP12, AKAP5, AKAP6, AKR1C2, AKR1C3, AKT1, AKT2, ALB, ALK, ALOX12B, ALOX15, ALOX15B, ALS2, AMER1, ANGPT1, ANKRD1, ANKRD17, ANKRD42, ANKRD6, ANO6, AP1G1, APAF1, APBB1,
APC, APEX1, APOA1, APOH, APOL3, ARFGEF1, ARHGAP1, ARHGAP4, ARHGAP6, ARHGAP8, ARL2BP, ARL6IP5, ARNT, ARPC1A, ARPC2, ARPC3, ARPC5, ARRB1, ARRB2, ARRDC3, ARTN, ASCL1, ASPM, ASXL1, ASXL2,
ATF1, ATF2, ATG7, ATM, ATP2C1, ATP5IF1, ATP6AP1, ATP6AP2, ATP6V0C, ATP6V1C2, ATR, AVPI1, AXIN1, AXIN2, AXL, AZGP1, AZU1, B2M, BABAM1, BABAM2, BAD, BAG4, BAIAP2, BAK1, BAMBI,
BANK1, BAX, BCAP31, BCAR1, BCL10, BCL2, BCL2L1, BCL2L11, BCLAF1, BECN1, BID, BIK, BIRC2, BIRC3, BIRC7, BIRC8, BLK, BLNK, BMAL1, BMF, BMP10, BMP15, BMP2, BMP3, BMP4,
BMP5, BMP6, BMP7, BMP8A, BMP8B, BMPER, BMPR1A, BMPR1B, BMPR2, BMX, BNIP3, BRAF, BRCA1, BRCC3, BRD4, BRK1, BST2, BTK, BTN3A1, BUB1, C18orf32, C1QA, C1QB, C1QBP, C1QC,
C1QTNF1, C1QTNF12, C1QTNF2, C1R, C1RL, C1S, C2, C2CD2L, C2CD5, C3, C3AR1, C4BPA, C4BPB, C5, C5AR1, C5AR2, C6, C7, C8A, C8B, C8G, C9, CACNB3, CACNB4, CADM1,
CALR, CAMK1D, CAMK2B, CAMK2D, CANT1, CAPN3, CAPRIN2, CARD10, CARD11, CARD14, CARD9, CARMIL2, CARTPT, CASP1, CASP10, CASP2, CASP8, CAT, CAV1, CAV2, CAVIN3, CBL, CC2D1A, CCAR2, CCBE1,
CCDC22, CCL19, CCL2, CCL21, CCL24, CCL3, CCL5, CCL7, CCN1, CCN2, CCNQ, CCR1, CCR2, CCR4, CCR7, CD14, CD180, CD19, CD1D, CD226, CD24, CD247, CD27, CD28, CD36,
CD38, CD3D, CD3E, CD3G, CD4, CD40, CD44, CD46, CD47, CD55, CD63, CD74, CD79A, CD79B, CD80, CD81, CD86, CD8A, CDC42, CDC73, CDH13, CDH2, CDH3, CDK1, CDK10,
CDK5RAP3, CDKN1C, CDKN2A, CDKN2AIP, CDKN2B, CDON, CEBPG, CFAP20, CFB, CFD, CFH, CFHR1, CFHR5, CFI, CFL1, CFLAR, CFP, CGAS, CHD5, CHI3L1, CHN1, CHN2, CHP2, CHSY1, CHUK,
CIB1, CIDEB, CITED1, CITED2, CLCF1, CLEC6A, CLEC7A, CLNK, CLOCK, CLTRN, CLU, CMKLR1, CMTM3, CNPY3, CNR1, CNTF, CNTN2, CNTNAP1, COA8, COCH, COL1A1, COL3A1, COLEC12, COPS8, CPB2,
CR1, CR2, CRADD, CRB2, CREB1, CREB3, CREB3L3, CREBRF, CRH, CRHR1, CRHR2, CRIPTO, CRK, CRKL, CRLF1, CRLF3, CRP, CRTAM, CSF1, CSF1R, CSF2, CSF3, CSK, CSNK1A1, CSNK1D,
CSNK1G2, CSNK2A1, CSNK2B, CSPG4, CTBP2, CTDNEP1, CTF1, CTH, CTLA4, CTNNA1, CTNNB1, CTSB, CTSC, CTSG, CTSH, CTSK, CTSL, CTSS, CX3CL1, CXCL1, CXCL10, CXCL11, CXCL12, CXCL13, CXCL2,
CXCL3, CXCL5, CXCL6, CXCL8, CXCL9, CXCR2, CXCR4, CXXC5, CYFIP2, CYLD, CYP1B1, CYP27B1, CYSLTR2, DAB2, DAB2IP, DACT1, DAPK3, DAXX, DBNL, DCC, DCDC2, DDIT3, DDRGK1, DDX17, DDX5,
DDX60, DEDD2, DEPDC1B, DGKI, DHX58, DIRAS1, DIRAS2, DISC1, DIXDC1, DKK2, DLL1, DLX5, DMBT1, DMTN, DNAJC27, DNM1L, DOCK1, DRD2, DRD3, DRD4, DSCAM, DSTYK, DUSP15, DUSP19, DUSP22,
DUSP3, DUSP4, DUSP6, DUSP7, DVL1, DVL2, DVL3, DYNC2H1, DYNLL1, DYNLL2, E2F1, ECM1, ECT2, EDA, EDA2R, EDAR, EDN1, EDN2, EDN3, EDNRA, EEF1D, EEF1E1, EFNA1, EGF, EGFR,
EI24, EIF2A, EIF2AK2, EIF2AK3, ELANE, ELAPOR1, ELK1, ELMO1, ELMO2, EMP2, ENAH, ENG, ENPP4, EPGN, EPHA4, EPHA8, EPO, EPS8, ERBB2, ERBB3, ERBB4, ERCC6, EREG, ERN1, ERP29,
ESM1, ESR1, EVC, EXOSC3, EYA1, EYA3, EZH2, F10, F12, F2, F2R, F2RL1, F3, F7, FABP4, FADD, FAF1, FAM110C, FAM162A, FAS, FASLG, FBH1, FBXL15, FBXW7, FCER1A,
FCER1G, FCER2, FCGR1A, FCGR2A, FCGR3A, FCN1, FCN2, FCN3, FCRL2, FFAR2, FFAR3, FFAR4, FGA, FGB, FGF1, FGF10, FGF16, FGF18, FGF19, FGF2, FGF20, FGF21, FGF23, FGF4, FGF9,
FGFBP1, FGFBP3, FGFR1, FGFR2, FGFR3, FGFR4, FGG, FGR, FIS1, FKBP1A, FKBP1B, FKBP8, FLCN, FLNA, FLT1, FLT3, FLT4, FOS, FOXA1, FOXA2, FOXC2, FOXD1, FOXM1, FOXP3, FPR1,
FRAT1, FRAT2, FRS2, FYB1, FYN, FZD1, FZD10, FZD2, FZD4, FZD5, FZD7, FZD8, G0S2, GAB1, GAB2, GADD45A, GADD45B, GADD45G, GAREM1, GAS1, GAS6, GATA3, GATA4, GCG, GCNT2,
GDF1, GDF10, GDF11, GDF15, GDF2, GDF3, GDF5, GDF6, GDF7, GDF9, GFI1, GH1, GHR, GHRH, GHRHR, GHRL, GHSR, GIP, GIPC1, GJA1, GLI1, GLIPR2, GNAI2, GNG3, GOLPH3,
GOLT1B, GPC3, GPER1, GPLD1, GPR183, GPR37, GPR37L1, GPR55, GPR68, GPRC5B, GPX1, GRAP, GRAP2, GRB10, GRB14, GRB2, GRB7, GREM1, GRM1, GRM4, GRM5, GSDME, GSK3A, GSK3B, GSN,
GSX2, GZMB, H2AX, HACD3, HAND2, HAP1, HAX1, HBEGF, HCK, HCST, HDAC3, HDAC6, HES1, HES5, HEXIM1, HFE, HGF, HHEX, HIC1, HIF1A, HIPK2, HLA-DMB, HLA-DPA1, HLA-DPB1, HLA-DQA2,
HLA-DQB1, HLA-DQB2, HLA-DRA, HLA-DRB1, HLA-DRB3, HLA-DRB4, HLA-DRB5, HLA-E, HLA-F, HLA-G, HLX, HMGA1, HMGA2, HMGCR, HMOX1, HOMER1, HOPX, HPSE, HPX, HRAS, HRG, HRK, HSH2D, HSP90AA1, HSP90AB1,
HSP90B1, HSPB1, HSPD1, HTR2A, HTR2B, HTR2C, HTR6, HTRA2, HTT, HYAL2, ICAM1, IDO1, IFI16, IFIH1, IFNA2, IFNB1, IFNG, IFNK, IFNL1, IFNL2, IFNL3, IFNL4, IFT172, IFT80, IFT88,
IGF1, IGF1R, IGF2, IGFBP3, IGFBP4, IGFBP5, IHH, IKBKB, IKBKE, IKBKG, IL10, IL11, IL12A, IL12B, IL12RB1, IL13, IL15, IL16, IL17A, IL17B, IL17C, IL17F, IL17RA, IL17RC, IL18,
IL18R1, IL19, IL1A, IL1B, IL1RN, IL2, IL20, IL20RA, IL21, IL23A, IL23R, IL24, IL26, IL27RA, IL3, IL31RA, IL33, IL33R, IL4, IL4R, IL5, IL6, IL6R, IL6ST, ILK,
INCA1, ING2, ING5, INHA, INHBA, INHBB, INHBC, INHBE, INPP5D, INS, INSL3, INSR, INTU, IQGAP3, IRAK1, IRAK2, IRAK3, IRAK4, IRF3, IRF7, IRS1, IRS4, ISL1, ITCH, ITGA1,
ITGA2, ITGA5, ITGA8, ITGAL, ITGAM, ITGB1, ITGB1BP1, ITGB2, ITGB3, ITK, ITM2C, ITPKB, ITPR1, ITPR2, ITPR3, ITSN1, ITSN2, JAG1, JAK2, JAK3, JUN, JUP, KANK1, KCNN4, KDR,
KHDRBS1, KIDINS220, KIF7, KISS1R, KIT, KITLG, KL, KLB, KLHL6, KLK14, KLK5, KLK6, KLKB1, KMT2A, KMT2D, KRAS, KRT1, KSR1, L1CAM, LAG3, LAMP1, LAMTOR1, LAMTOR2, LAMTOR3, LAMTOR4,
LAMTOR5, LANCL2, LARP1, LASP1, LAT, LAT2, LAX1, LBP, LCK, LCP2, LDLRAP1, LEFTY1, LEFTY2, LEP, LFNG, LGALS1, LGALS9, LGMN, LGR4, LGR5, LGR6, LHCGR, LIF, LILRB1, LIME1,
LIMK1, LIMS1, LIMS2, LITAF, LMCD1, LMO3, LPAR1, LPAR2, LPAR3, LRG1, LRP5, LRP6, LRRK1, LRRK2, LSM14A, LTA, LTBR, LTF, LURAP1, LY86, LY96, LYN, MACF1, MADD, MAGED1,
MAGI3, MAL, MALT1, MAP2K1, MAP2K2, MAP2K3, MAP2K4, MAP2K5, MAP2K6, MAP2K7, MAP3K1, MAP3K10, MAP3K11, MAP3K12, MAP3K13, MAP3K14, MAP3K15, MAP3K19, MAP3K2, MAP3K20, MAP3K21, MAP3K3, MAP3K4, MAP3K5, MAP3K6,
MAP3K7, MAP3K8, MAP3K9, MAP4K1, MAP4K2, MAP4K5, MAPK1, MAPK10, MAPK11, MAPK13, MAPK14, MAPK3, MAPK7, MAPK8, MAPK8IP1, MAPK8IP2, MAPK8IP3, MAPK9, MAPKAPK2, MAPKAPK3, MAPKAPK5, MARCO, MAS1, MASP1, MASP2,
MAVS, MBD2, MBD5, MBL2, MC1R, MCL1, MDFI, MDFIC, MED1, MEF2A, MEF2C, MEGF8, MEIS3, MEN1, MESP1, MET, MFF, MFNG, MGMT, MIB2, MICB, MID1, MID2, MIER1, MIF,
MINK1, MLLT11, MLLT3, MLST8, MMD2, MMP2, MMP3, MMP9, MNDA, MOAP1, MOG, MOS, MPP7, MR1, MS4A2, MST1R, MSTN, MSX1, MSX2, MT3, MTDH, MTOR, MUC20, MUL1, MYB,
MYC, MYD88, MYDGF, MYH2, MYLK, MYO10, MYO1C, MYO1G, MYOC, MYOCD, MYOD1, MYOG, MYORG, NACC2, NCK1, NCK2, NCKAP1, NCKAP1L, NCKIPSD, NCR3, NDEL1, NDFIP1, NDFIP2, NDRG4, NECTIN2,
NEDD4, NEK1, NEK10, NEK6, NENF, NEURL1, NEUROD2, NF1, NFAM1, NFATC2, NFATC4, NFE2L2, NFKB1, NFKB2, NFKBIA, NFKBIB, NGF, NGFR, NHERF1, NKD1, NKX3-1, NLE1, NLGN1, NLGN3, NLRC4,
NLRC5, NLRP10, NLRP12, NMT1, NOD1, NOD2, NODAL, NOS1, NOS1AP, NOTCH1, NOTCH2, NOX1, NOX4, NPAS2, NPNT, NPTN, NPY, NPY2R, NPY5R, NR1H3, NR2C1, NR2C2, NRARP, NRAS, NRG1,
NRK, NRP1, NSD2, NSMCE1, NSMCE4A, NTF3, NTRK1, NTRK2, NTRK3, NUDT16, NUP62, OPRM1, OSBPL8, OSM, OSMR, OTULIN, OXCT1, P2RX2, P2RX3, P2RX4, P2RX5, P2RX7, P2RY1, PAFAH1B1, PAFAH1B2,
PAG1, PAK1, PAK2, PAK3, PARK7, PARP1, PAXIP1, PDCD10, PDCD5, PDCD7, PDE2A, PDE4B, PDE4D, PDE5A, PDE6G, PDE6H, PDGFA, PDGFB, PDGFRA, PDGFRB, PDIA3, PDPK1, PDPN, PEA15, PELI1,
PELI2, PELI3, PF4, PF4V1, PGLYRP1, PGLYRP2, PGLYRP3, PGLYRP4, PHIP, PHPT1, PIAS4, PIDD1, PIK3AP1, PIK3C3, PIK3CA, PIK3CB, PIK3CD, PIK3CG, PIK3R1, PIK3R2, PIK3R4, PIK3R5, PIK3R6, PIM2, PINK1,
PKD2, PKN1, PLA2G1B, PLA2G2A, PLA2G5, PLA2G6, PLA2G7, PLA2R1, PLAGL2, PLAUR, PLCB1, PLCE1, PLCG1, PLCG2, PLD2, PLEK, PLEKHA1, PLEKHF1, PLEKHG5, PLG, PLK2, PLPP4, PLSCR1, PLXNB1, PMAIP1,
PML, POLR3B, POLR3C, POLR3D, POLR3F, POLR3G, POR, PPARD, PPBP, PPIF, PPM1A, PPM1F, PPP1CA, PPP2R1A, PPP2R1B, PPP2R5D, PPP3CA, PPP3CB, PPP3CC, PPP3R1, PPP5C, PRKAA1, PRKCA, PRKCB, PRKCD,
PRKCE, PRKCG, PRKCH, PRKCQ, PRKCZ, PRKD1, PRKD2, PRKN, PRKRA, PRL, PROK1, PROK2, PRR5, PRR5L, PRRX1, PRRX2, PSEN1, PSEN2, PSMA1, PSMA2, PSMA3, PSMA4, PSMA5, PSMA6, PSMA7,
PSMA8, PSMB1, PSMB10, PSMB11, PSMB2, PSMB3, PSMB4, PSMB5, PSMB6, PSMB7, PSMB8, PSMB9, PSMC1, PSMC2, PSMC3, PSMC4, PSMC5, PSMC6, PSMD1, PSMD10, PSMD11, PSMD12, PSMD13, PSMD14, PSMD2,
PSMD3, PSMD4, PSMD5, PSMD6, PSMD7, PSMD8, PSMD9, PSME1, PSME2, PSME3, PSME4, PSMF1, PTEN, PTGDR2, PTGER3, PTGER4, PTGIR, PTGIS, PTGS2, PTH, PTK2, PTK2B, PTPN11, PTPN6, PTPRC,
PTPRJ, PVR, PXN, PYCARD, RAB12, RAC1, RAC2, RACK1, RAD9A, RAF1, RALB, RAP1A, RAP1B, RAPGEF1, RAPGEF2, RARA, RARRES2, RASD2, RASGEF1A, RASGRF1, RASGRP1, RASGRP4, RBCK1, RBPJ, RBPMS,
RC3H1, RC3H2, REG3A, REG3G, REL, RELA, RELN, RET, RFNG, RFTN1, RGCC, RHEB, RHOA, RHOC, RICTOR, RIGI, RIPK1, RIPK2, RIPK3, RMP64, RNF111, RNF146, RNF168, RNF220, RNF31,
RNF8, ROR2, RPS19, RPS27A, RPS3, RPS6KA1, RPS6KA2, RPS6KA3, RPS6KA5, RPTOR, RRAGA, RRAGB, RRAGC, RRAGD, RREB1, RSAD2, RSPO1, RSPO2, RSPO3, RSPO4, RUNX3, RUSC1, RWDD3, RYK, S100A12,
S100A13, S100A14, S100A4, S100A7, S100A8, S100A9, S100B, S1PR1, S1PR2, SAA1, SALL1, SARM1, SASH1, SASH3, SBK2, SCARF1, SCG2, SCIMP, SCOC, SDCBP, SECTM1, SELP, SEMA4C, SEMA4D, SEMA5A,
SEMA7A, SEPTIN4, SERINC3, SERPINA12, SERPINE1, SERPINF2, SERPING1, SETMAR, SFN, SFPQ, SFRP1, SFRP2, SFRP4, SGIP1, SH2B2, SH2D1A, SH2D1B, SH2D2A, SH2D3A, SH2D3C, SH3BGR, SH3BGRL, SH3BP2, SHANK3, SHARPIN,
SHB, SHC1, SHC2, SHH, SHISA5, SHOC2, SHOX2, SIAH1, SIGLEC1, SIN3A, SIRT1, SKAP1, SKAP2, SKI, SKIL, SKP2, SLA, SLA2, SLC11A1, SLC20A1, SLC25A6, SLC35B2, SLC35H1, SLC38A9, SLC44A2,
SLC9A1, SLIT2, SMAD2, SMAD3, SMAD4, SMARCA4, SMO, SMURF2, SNCA, SNW1, SNX4, SOCS2, SOCS5, SOD1, SORBS1, SORBS3, SOS1, SOS2, SOX11, SOX15, SOX2, SOX4, SOX9, SPAG9, SPG21,
SPHK1, SPIDR, SPIN1, SPON2, SPOP, SPRED1, SPRED2, SPRY2, SQSTM1, SRC, SRI, SRPX, SSTR4, STAM, STAP1, STARD10, STAT3, STAT5A, STAT5B, STAT6, STEAP3, STING1, STK11, STK25, STK3,
STK36, STK4, STOML2, STRA6, STX3, STX4, STX7, SULF1, SULF2, SUPT5H, SUSD4, SYK, SYNJ2BP, TAB1, TAB2, TAB3, TAC1, TAF9, TANK, TAOK1, TAOK2, TAOK3, TBK1, TBX1, TBX21,
TCF7L2, TEC, TEK, TENM1, TERF2IP, TERT, TESPA1, TFAP4, TFDP1, TFF2, TFG, TGFA, TGFB1, TGFB1I1, TGFB2, TGFB3, TGFBR1, TGFBR2, TGFBR3, TGM2, THBD, THBS1, THBS4, THEMIS, THEMIS2,
THPO, THY1, TICAM1, TIMP2, TIRAP, TLR1, TLR10, TLR2, TLR3, TLR4, TLR5, TLR6, TLR7, TLR8, TLR9, TMED4, TMEM101, TMEM102, TMEM161A, TMEM198, TMEM9B, TMOD2, TNF, TNFAIP3, TNFRSF10A,
TNFRSF10B, TNFRSF11A, TNFRSF12A, TNFRSF13C, TNFRSF14, TNFRSF19, TNFRSF1A, TNFRSF21, TNFSF10, TNFSF11, TNFSF13, TNFSF13B, TNFSF14, TNFSF15, TNFSF4, TNIK, TNIP1, TNIP2, TNIP3, TNKS, TNKS2, TOB1, TP53, TP53BP2, TP53INP1,
TP63, TP73, TPD52L1, TRADD, TRAF2, TRAF3, TRAF3IP2, TRAF4, TRAF5, TRAF6, TRAF7, TRAT1, TREM2, TRIL, TRIM13, TRIM15, TRIM16, TRIM22, TRIM25, TRIM28, TRIM32, TRIM38, TRIM39, TRIM5, TRIM62,
TRIM8, TRIP6, TRPC3, TRPM4, TRPS1, TSPAN14, TSPAN5, TSPAN6, TSPYL5, TTK, TWSG1, TXK, TXN, UBA52, UBB, UBC, UBD, UBE2D1, UBE2D2, UBE2D3, UBE2I, UBE2N, UBE2O, UBE2V2, UBE3A,
UBR5, UCN, UIMC1, ULK1, ULK3, UNC5B, UNC5CL, UNC93B1, USF1, USP17L2, USP34, UTS2, UTS2R, VAMP7, VAMP8, VANGL2, VAPA, VASP, VAV1, VAV2, VAV3, VEGFA, VEGFC, VEGFD, VSIG4,
VSIR, VTN, WAC, WAS, WASF2, WASL, WDFY3, WIPF1, WIPF2, WIPF3, WLS, WNT1, WNT10B, WNT11, WNT16, WNT2, WNT2B, WNT3A, WNT4, WNT5A, WNT7A, WNT7B, WNT8A, WNT8B, WNT9A,
WWC1, WWOX, XBP1, XCL1, XDH, XIAP, YAP1, YES1, YWHAB, YWHAE, YWHAG, YWHAH, YWHAQ, YWHAZ, ZAP70, ZBED3, ZBP1, ZBTB1, ZDHHC13, ZDHHC17, ZEB2, ZFP91, ZNF205, ZNF385A, ZNF423,
ZNF580, ZNF622, ZP3, ZP4, ZRANB1, ZSWIM2
